KLHL18
Homo sapiens, miEAA, miRTarBase mature

microRNAs (16):
hsa-miR-4645-5p hsa-miR-4496 hsa-miR-32-5p hsa-miR-6808-5p hsa-miR-92a-3p hsa-miR-545-3p hsa-miR-4673 hsa-miR-4311 hsa-miR-92b-3p hsa-miR-940 hsa-miR-6893-5p hsa-miR-103a-3p hsa-miR-4514 hsa-miR-4668-5p hsa-miR-4692 hsa-miR-5191
